sterol transfer activity
Schizosaccharomyces pombe, Gene Ontology annotations

Removes a sterol from a membrane or a monolayer lipid particle, transports it through the aqueous phase while protected in a hydrophobic pocket, and brings it to an acceptor membrane or lipid particle.

Identifier: GO:0120015
Synonyms: sterol carrier activity
Parent terms: is a lipid transfer activity
Aspect: molecular function
Evidence codes: IBA biological aspect of ancestor; IMP mutant phenotype; ISO sequence orthology; ISS sequence or structural similarity

Genes annotated directly (2):
- ltc1 (sterol transfer protein Ltc1): enables, IMP (part of intermembrane sterol transfer) PMID:32320462; IBA
- ltc2 (BAR and PH domain-containing protein): enables, ISS (part of intermembrane sterol transfer)

Genes annotated directly: enables, ISO (7):
- npc2 (phosphatidylglycerol/phosphatidylinositol transfer protein)
- osh2 (sterol transfer protein Osh2)
- osh3 (sterol transfer protein Osh3)
- osh41 (oxysterol binding protein)
- osh42 (oxysterol binding protein)
- osh6 (oxysterol binding protein)
- oss1 (oxysterol binding protein)
